Integrin signaling pathway
Homo sapiens, Enrichr library BioPlanet 2019

Set type: genes taking part in a curated pathway
Resource: https://tripod.nih.gov/bioplanet/

Genes (155):
MAPK3, SOS2, CDC42, RHOH, ASAP1, NOLC1, RHOF, WAS, CAPN5, KRAS, RRAS, GIT2, RAP1B, TSPAN8, PTEN, MYLK, PIK3CA, ACTA1, RHOD, NEDD9, MAPK6, RHOB, VCL, BRAF, BCR,
CAPN2, CAPN14, HRAS, ARHGAP26, RHOV, MAPK7, AKT3, SHC4, PTPRC, GRB7, CAV1, ACTN2, SHC2, RHOU, JUN, MAP3K11, ACTN3, CAPN3, GRB2, MAP2K5, RALA, CAPN6, RAC3, ROCK1, ZYX,
CSK, ARPC1A, MAPK1, SHC3, ACTA2, CAPN13, AKT2, ABL1, MYL12A, MAPK12, SRC, TSPAN15, MAP3K2, ARPC4, TSPAN17, RAP1A, TSPAN14, RHOC, TNS1, MYL12B, DOCK1, RHOT2, TNK2, ITGB1, ACTB,
MAPK8, MAP3K4, RHOT1, ACTG2, TSPAN4, VASP, ARHGAP35, SHC1, ITGB3BP, MAPK4, PTK2, MAPK11, PLCG2, RAC1, RHOG, LRPAP1, CRK, RHOQ, MAPK10, TSPAN3, PAK1, PXN, MAPK9, ARPC5, ARPC1B,
NRAS, AKT1, ARHGEF7, CAPN9, MAP2K4, ILK, CAPNS2, MAPK15, CAPN7, MAPK14, RALB, MAP3K3, TLN1, MAP2K6, CRKL, ACTC1, ARHGEF6, TSPAN5, RAC2, TLN2, FYN, CAPN11, RHOA, RHOJ, MAPK13,
CAPN1, TSPAN12, CDKN2A, ACTN1, TSPAN6, MAP2K1, CAPN10, MAP2K2, MAP2K3, ACTG1, ROCK2, CAPN12, MLC1, MAP3K5, PPP1R12B, BCAR1, CAPNS1, CAPN8, ARPC2, PLCG1, ARPC3P1, RAPGEF1, SOS1, RAF1, ARHGAP10,
ARPC3, TSPAN7, TSPAN13, MAP3K1, TSPAN16
